Organism: Rattus norvegicus
Source: miRDB v6.0
Method: targets predicted by MirTarget, scored from 50 to 100; a score above 80 is most likely real

Predicted targets, score 80 to 90 (41):
- Abhd18 (abhydrolase domain containing 18)
- Acsl3 (acyl-CoA synthetase long-chain family member 3)
- Adam19 (ADAM metallopeptidase domain 19)
- Adgrb3 (adhesion G protein-coupled receptor B3)
- Alkal2 (ALK and LTK ligand 2)
- Aqp11 (aquaporin 11)
- Bax (BCL2 associated X, apoptosis regulator)
- Bnip1 (BCL2 interacting protein 1)
- Brox (BRO1 domain and CAAX motif containing)
- Cdca4 (cell division cycle associated 4)
- Dcaf7 (DDB1 and CUL4 associated factor 7)
- Dpy19l1 (dpy-19 like C-mannosyltransferase 1)
- Emc2 (ER membrane protein complex subunit 2)
- Fiz1 (FLT3-interacting zinc finger 1)
- Fstl5 (follistatin-like 5)
- Hemgn (hemogen)
- Kctd16 (potassium channel tetramerization domain containing 16)
- Klhl29 (kelch-like family member 29)
- Mapk8 (mitogen-activated protein kinase 8)
- Memo1 (mediator of cell motility 1)
- Mesd (mesoderm development LRP chaperone)
- Mettl15 (methyltransferase 15, mitochondrial 12S rRNA N4-cytidine)
- Mrps18b (mitochondrial ribosomal protein S18B)
- Mrrf (mitochondrial ribosome recycling factor)
- Mtx2 (metaxin 2)
- Nup205 (nucleoporin 205)
- Oxct1 (3-oxoacid CoA transferase 1)
- Pdap1 (PDGFA associated protein 1)
- Pkp2 (plakophilin 2)
- Pop5 (POP5 ribonuclease P/MRP subunit)
- Prpf38a (pre-mRNA processing factor 38A)
- Rhob (ras homolog family member B)
- RT1-Ba (RT1 class II, locus Ba)
- Sgcg (sarcoglycan, gamma)
- Slc12a1 (solute carrier family 12 member 1)
- Slc36a4 (solute carrier family 36 member 4)
- Slc9d1 (solute carrier family 9 member D1)
- Ssh2 (slingshot protein phosphatase 2)
- Surf4 (surfeit 4)
- Trappc2b (trafficking protein particle complex 2B)
- Zfp385b (zinc finger protein 385B)

Predicted targets, score 90 to 100 (18):
Adprh Ahrr Arb2a Cma1 Cspg4b Erap1 Fkbp1a Grk2 Kcns3 Pcgf6 Pogk Pxn Sec24a Smarce1 Syt11 Tacc3 Tmem185b Trib1

Transcript models since retired from RefSeq, score 80 or more (1):
- NM_001108631

microRNA: rno-miR-329-5p
